# BMS-986242

Organism: Homo sapiens
Source: Probes & Drugs

Targets (5):
- CHRNA1 (cholinergic receptor nicotinic alpha 1 subunit): biochemical pActivity 4.91
- CYP2C19 (cytochrome P450 family 2 subfamily C member 19): biochemical pActivity 5.47
- CYP2C8 (cytochrome P450 family 2 subfamily C member 8): biochemical pActivity 5.86
- CYP2C9 (cytochrome P450 family 2 subfamily C member 9): biochemical pActivity 6.13
- IDO1 (indoleamine 2,3-dioxygenase 1): biochemical pActivity 8.7
